GO term: aldehyde dehydrogenase (NAD+) activity
Species: Drosophila melanogaster
Database: Gene Ontology annotations
Description: Catalysis of the reaction: an aldehyde + H2O + NAD+ = a carboxylate + 2 H+ + NADH.
Identifier: GO:0004029
Parent terms: is a aldehyde dehydrogenase [NAD(P)+] activity
Child terms with annotated genes: retinal dehydrogenase (NAD+) activity (1); L-glutamate gamma-semialdehyde dehydrogenase (NAD+) activity (2); succinate-semialdehyde dehydrogenase (NAD+) activity (1); betaine-aldehyde dehydrogenase (NAD+) activity (1)
Aspect: molecular function
Evidence codes: IBA biological aspect of ancestor; IDA direct assay; IEA electronic annotation; IMP mutant phenotype; ISM sequence model; ISS sequence or structural similarity

Genes annotated directly (6):
- Adh (Alcohol dehydrogenase): enables, IDA
- Aldh (Aldehyde dehydrogenase): enables, IDA; IDA PMID:18252249; IMP PMID:26748852; IDA PMID:8353517; 2 more
- Aldh-III (Aldehyde dehydrogenase type III): enables, IEA; ISS; IBA
- Aldh7A1 (Aldehyde dehydrogenase 7 family member A1): enables, IEA; ISS
- CG31075 (uncharacterized protein): enables, IBA; IEA
- CG8665 (uncharacterized protein): enables, IBA; ISM PMID:25549576

Further genes annotated to more specific terms (3):
Ssadh, P5CDh2, P5CDh1
